Organism: Homo sapiens
Source: miEAA, miRTarBase mature

microRNAs (56):
hsa-let-7a-5p, hsa-let-7b-5p, hsa-let-7c-5p, hsa-let-7d-5p, hsa-let-7e-5p, hsa-let-7f-5p, hsa-let-7g-5p, hsa-let-7i-5p, hsa-miR-1226-3p, hsa-miR-141-5p, hsa-miR-181a-2-3p, hsa-miR-202-3p, hsa-miR-2114-3p, hsa-miR-2682-3p, hsa-miR-299-3p, hsa-miR-3151-5p, hsa-miR-342-5p, hsa-miR-3691-3p, hsa-miR-374b-3p, hsa-miR-3940-5p, hsa-miR-4274, hsa-miR-4293, hsa-miR-4436b-5p, hsa-miR-4447, hsa-miR-4458,
hsa-miR-4472, hsa-miR-4500, hsa-miR-4507, hsa-miR-4519, hsa-miR-4524a-5p, hsa-miR-4524b-5p, hsa-miR-4640-5p, hsa-miR-4651, hsa-miR-4664-5p, hsa-miR-4726-5p, hsa-miR-4746-5p, hsa-miR-491-5p, hsa-miR-544b, hsa-miR-608, hsa-miR-6508-3p, hsa-miR-6509-3p, hsa-miR-6737-5p, hsa-miR-6742-5p, hsa-miR-6747-5p, hsa-miR-6756-5p, hsa-miR-6766-5p, hsa-miR-6769a-5p, hsa-miR-6769b-5p, hsa-miR-6781-3p, hsa-miR-6793-5p,
hsa-miR-6796-5p, hsa-miR-6812-5p, hsa-miR-6819-5p, hsa-miR-6823-3p, hsa-miR-7162-3p, hsa-miR-98-5p

microRNA set: ATXN2
